Proximal S3 cell, Epithelium
Mus musculus, CellMarker 2.0

Papers: Renal-Tubule Epithelial Cell Nomenclature for Single-Cell RNA-Sequencing Studies. Journal of the American Society of Nephrology : JASN 2019 (PMID 31253652)
Tissue: Epithelium
Condition: normal

Marker genes (1):
- Agt (angiotensinogen): review (PMID 31253652)
